# N-acylphosphatidylethanolamine-specific phospholipase D activity

Organism: Candida tropicalis MYA-3404
Source: Gene Ontology annotations
Aspect: molecular function
Evidence codes: IEA electronic annotation

Catalysis of the reaction: an N-acyl-1,2-diacyl-sn-glycero-3-phosphoethanolamine (NAPE) + H2O = an N-acylethanolamine (NAE) + a 1,2-diacyl-sn-glycero-3-phosphate + H+.

Genes annotated directly (1):
- CTRG_04313 (N-acetylphosphatidylethanolamine-hydrolyzing phospholipase D): enables, IEA

Identifier: GO:0070290
Synonyms: N-acyl-phosphatidylethanolamine-specific phospholipase D activity; NAPE-specific phospholipase D activity
Parent terms: is a D-type glycerophospholipase activity
